Organism: Xenopus tropicalis
Source: Alliance of Genome Resources disease annotations
Evidence codes: IEA electronic annotation

Associated genes (1):
- txnrd2 (thioredoxin reductase 2): implicated via orthology, IEA based on TXNRD2 (Hsa)

Disease: glucocorticoid deficiency 5
A familial glucocorticoid deficiency that has material basis in homozygous mutation in the TXNRD2 gene on chromosome 22q11.
Identifier: DOID:0061244
Synonyms: GCCD5; TXNRD2-related condition
Parent terms: is a autosomal recessive disease; is a familial glucocorticoid deficiency; is a Adrenal Insufficiency
